ZFHX2
Homo sapiens, miEAA, miRTarBase mature

microRNAs (10):
- hsa-miR-574-5p
- hsa-miR-297
- hsa-miR-511-3p
- hsa-miR-586
- hsa-miR-567
- hsa-miR-375-3p
- hsa-miR-6867-5p
- hsa-miR-223-5p
- hsa-miR-4666b
- hsa-miR-675-3p
